Curated Gene Ontology annotations of one organism
Evidence codes: ISS sequence or structural similarity

respiratory chain complex I (cellular component, GO:0045271)
- MT-ND4L (NADH-ubiquinone oxidoreductase chain 4L): part of, ISS

NADH dehydrogenase (ubiquinone) activity (molecular function, GO:0008137)
- MT-ND4L: enables, ISS

Organism: Phalanger vestitus
